Organism: Mus musculus
Source: Gene Ontology annotations
Aspect: biological process
Evidence codes: IEA electronic annotation; ISO sequence orthology

Genes annotated directly (1):
- Abca3 (ATP-binding cassette, sub-family A member 3): involved in, IEA; ISO

GO term: positive regulation of protein homooligomerization
Any process that activates or increases the frequency, rate or extent of protein homooligomerization.
Identifier: GO:0032464
Synonyms: up regulation of protein homooligomerization; up-regulation of protein homooligomerization; upregulation of protein homooligomerization
Parent terms: is a positive regulation of protein oligomerization; is a regulation of protein homooligomerization
Regulates: positively regulates protein homooligomerization
